Organism: Mus musculus
Source: Enrichr library MGI Mammalian Phenotype Level 4 2024
Set type: genes associated with a phenotype
Resource: http://www.informatics.jax.org/

Genes (27):
C14ORF39 Dmc1 Spo11 Npr2 Cdk2 Irs2 Clpp CCDC169-SOHLH2 Rspo1 Gdf9 Lsm14b Lhx8 Prlr Mad2l2 Kash5 Oca2 Atr Vrk1 Wnt4 Dnmt3l Nos3 Rec114 Gpr3 Sohlh1 Figla
Atm Pabpc1l

Set: Abnormal Oogenesis MP:0001931
